beta-N-acetylglucosaminylglycopeptide beta-1,4-galactosyltransferase activity
Canis lupus familiaris, Gene Ontology annotations

Catalysis of the reaction: UDP-galactose + N-acetyl-beta-D-glucosaminylglycopeptide = UDP + beta-D-galactosyl-(1->4)-N-acetyl-beta-D-glucosaminylglycopeptide.

Identifier: GO:0003831
Parent terms: is a UDP-galactosyltransferase activity
Aspect: molecular function
Evidence codes: IEA electronic annotation

Genes annotated directly: enables, IEA (4):
B4GALT1, B4GALT2, B4GALT3, B4GALT4
